Organism: Homo sapiens
Source: TFLink, small-scale evidence

Targets (12):
- ELK1 (ETS transcription factor ELK1): inferred by curator [TRRUST]; PMID 22517897, 29087512
- LYL1 (LYL1 basic helix-loop-helix family member): chromatin immunoprecipitation assay, inferred by curator [ReMap, TRRUST]; PMID 29087512, 19608273, 29126285
- ERG (ETS transcription factor ERG): inferred by curator [TRRUST]; PMID 29087512, 21536859
- LEF1 (lymphoid enhancer binding factor 1): chromatin immunoprecipitation assay, inferred by curator [ReMap, TRRUST]; PMID 22517897, 29087512, 29126285
- FGF2 (fibroblast growth factor 2): inferred by curator [TRRUST]; PMID 29087512, 20955387
- CDH1 (cadherin 1): inferred by curator [TRRUST]; PMID 17167821, 29087512
- ANGPT2 (angiopoietin 2): inferred by curator [TRRUST]; PMID 29087512, 22792348
- ZEB1 (zinc finger E-box binding homeobox 1): chromatin immunoprecipitation assay, inferred by curator [ReMap, TRRUST]; PMID 20731704, 29087512, 29126285
- KCNH2 (potassium voltage-gated channel subfamily H member 2): chromatin immunoprecipitation assay, inferred by curator [ReMap, TRRUST]; PMID 29087512, 29126285, 21536859
- NFATC1 (nuclear factor of activated T cells 1): chromatin immunoprecipitation assay, inferred by curator [ReMap, TRRUST]; PMID 22517897, 29087512, 29126285
- GYPA (glycophorin A (MNS blood group)): inferred by curator [TRRUST]; PMID 18844071, 29087512
- FZR1 (fizzy and cell division cycle 20 related 1): chromatin immunoprecipitation assay, inferred by curator [ReMap, TRRUST]; PMID 17167821, 29087512, 29126285

Transcription factor: LMO2 (LIM domain only 2)
